Organism: Homo sapiens
Source: Enrichr library DisGeNET
Set type: genes associated with a disease
Resource: https://www.disgenet.org

Genes (31):
APOB, APOA1, TFEB, MIR33A, USF1, CRABP2, LPAL2, SORT1, LPA, PPARA, PNPLA2, HADHB, APOA2, NR1H4, APOE, LCAT, TNF, PRM3, LDLR, IL6, APOC3, NR1I2, RXRG, CPT2, ABCA1,
BLNK, SREBF2, LPL, NR1I3, LIPC, SOCS7

Gene set: Lipid Metabolism Disorders
